Organism: Homo sapiens
Source: ChEA3 tissue library, all tissues
Content: genes co-expressed with the factor in samples of this tissue

Co-expressed genes (300):
RPL41P1, ANP32CP, TRAV36DV7, RP11-488C13.1, RP11-501C14.9, BICRA, RP11-158N24.1, RP11-267M23.6, ATF4P1, ATF4P2, RP11-390F4.2, TMSB4XP8, AC010677.5, RP11-151H2.3, RPL36AP51, SPMIP11, CTC-458A3.1, RP11-331N16.1, RPL5P28, RP11-219G10.1, RP11-173A6.2, RP3-399J4.2, AC007283.4, LST1, CTD-2090I13.3,
RP11-864G5.1, BTF3P10, RPL7AP3, METTL22, PRSS40A, RPL36AP13, PVRIG, STX8, RP11-522B15.1, AC000089.3, AC091304.1, CTD-2031P19.4, RPL41P5, RP11-170M17.2, AC243945.1, NOA1, ATF4P4, RPS7P14, RP11-179H18.5, RPL31P7, RP11-79E3.1, RPL5P6, RP11-159H3.1, NAA60, GLRX3,
RPL31P63, RPL5P11, AC097713.5, RP4-575N6.2, SLIRP-OT1, RPL12P8, CC2D1B, CTB-88F18.3, AC092610.12, AC108925.1, AC016142.1, AC104981.1, AL133335.1, RPL36AP43, GALT, PASK, ATF4, RPL5P35, XXBAC-BCX105G6.12, RP11-36C20.1, GBGT1, RPL5P34, RP1-278E11.3, MED29, CCDC107,
RPS2P4, FKBP15, AC055733.1, RPS18P12, CCR4, RPL6P27, AB019441.29, AC007163.1, RPL5P22, RPL5P12, RP11-106M7.4, RGP1, AC006026.1, E2F5, AC010412.1, AC022405.1, AC109829.2, RPS7P4, RP11-791G16.2, LTB, EEF1GP5, AC008914.1, RP11-264F23.1, PDSS1, RPL23AP75,
PRPSAP2, GCLM, RP11-146N23.1, TECRP1, MICALL1, FRG1JP, FANCD2OS, CDH12, B3GNT6, RPL36A, RPL37P6, RPS15, FRG1BP, RPS18, RP11-390G14.1, SEPTIN6, AC079834.1, FLI1, AL137860.1, ARHGAP42P4, GTF2IRD1P1, FAU, PRDM15, AC066615.1, RP11-253E3.1,
APBB3, AGPAT3, SHISA5, RP11-215A21.2, ABHD1, RPL5P9, AC004158.1, AC079150.2, AL590235.1, INGX, RPL13AP20, TUBD1, RP11-366M4.17, AC004824.1, AC004824.2, FAUP1, RPL17P3, MIGA2, RP11-381O7.3, LRRC34, AC008810.1, AL135745.1, AGGF1P1, RPL5P5, ADTRP,
GSTZ1, RPS7P1, RP1-152L7.8, SLC6A16, RPL23, RP11-553P9.1, CIBAR1P2, RPL5P4, TIPE2, NUDT13, AC026248.1, NOX5, PYGO2, RP5-859M6.1, ABRAXAS2, AP1M1, GNL2, GHRH, PTTG3P, ARLN, RPL23AP65, ANKS1B, ATF4P3, BOLA2B, UIMC1,
RP11-641D5.1, LUC7L2, DNAL1, RP11-627K11.1, AP000687.1, FRG1HP, UBE2HP1, ZRSR2, PES1, SMIM10L1, CTD-3035D6.1, AP4S1, MOCOS, ZNF707, STAT5A, NPIPB6, CDK8, TTLL6, TXNDC2, CHMP2B, VAV1, RP11-290O12.1, PRMT8, ZSWIM7, C20orf173,
NSUN4, NRG3, NCBP2AS2, CPSF7, SPATA31C2, HMGB4, RP1-34L19.1, HERPUD2, RP11-360D2.1, SRRM5, PRM3, RP11-1379J22.7, SOFU1, RNF148, CD2BP2, HNRNPA1P40, COX4I1P2, PRM1, SPATA31F1, SPATA31F2P, RP11-798K23.3, GARIN3, SIL1, CCDC54, SNF8,
U51561.1, GTSF1L, CALR3, SCB-64M4.1, RNF151, ZNF197, CABS1, RPL23AP53, SPATA31A1, SPATA31A3, RP11-728C8.1, OR7E104P, KIF2B, SPATA31D1, DUSP21, CFAP144P1, TRIM42, FHIP2B, C21orf140, RP11-98J23.1, HCAR1, LRRC37A6P, RPLP0P2, RP11-526D8.7, NPIPB7,
RP11-266L9.3, SPATA31E1, RP11-384K6.6, TNP1, TBL2, PDE4C, DRICH1, CAPZA3, GARIN6, C20orf141, FSCB, IMMTP1, WWP1P1, TMEM31, SPACA4, ZNF628, LRRC74A, RP11-104H15.12, RP11-404K5.2, COX18, RNF133, AKAP4, TMCO2, OR2H1, SPANXN5,
RP4-816N1.8, SPATA31D5P, FAM187B, OR7E156P, CDK11A, GOLGA6B, RP11-114H24.2, AC130709.1, TSKS, HSFY1P1, RP11-244K5.6, RP11-651P23.4, RPL38P3, RP11-494M8.1, GOLGA6L10, SPATA31C1, MOK, TBC1D3F, SACK1G, C2, LRTM3, RP1-15D7.1, PRSS37, DUSP15, CTD-2192J16.15

Transcription factor: HOMEZ (homeobox and leucine zipper encoding)
